# Constitutional Symptom

Organism: Homo sapiens
Source: Enrichr library DisGeNET
Set type: genes associated with a disease
Resource: https://www.disgenet.org

Genes (19):
CXCL8, TNF, CCL4L1, IGHV3-69-1, IGHV3OR16-7, FXYD5, CCL4, JAK1, IL1RN, ZAP70, HGF, MPL, JAK2, HLA-DRB4, B2M, CCL4L2, CXCL10, LOC102723407, IL2
